Gene list: neuroblast migration (GO:0097402)
Species: Caenorhabditis elegans
Database: WormEnrichr library Coexpression Predicted GO Biological Process 2018
Set type: genes predicted for the term from their co-expression with genes already linked to it

Genes (200):
rhgf-2, aex-3, vab-1, ebax-1, jnk-1, egl-30, atg-2, let-413, gldi-7, hst-3.2, ast-1, mks-3, ptrn-1, src-1, coh-1, unc-83, mbk-2, dma-1, pros-1, let-19, unc-6, lrp-2, spc-1, rabr-1, syd-1,
dpy-22, pkn-1, shn-1, nsy-1, atf-2, unc-5, alg-1, cam-1, cfi-1, set-16, fmi-1, ceh-6, cbp-1, sup-37, lit-1, dpy-17, cdh-4, zfp-1, mapk-15, W03F9.4, aqp-2, zoo-1, toca-1, hmr-1, cst-1,
tol-1, dlg-1, lgl-1, dys-1, col-121, unc-44, R09E10.5, mig-15, cdc-25.2, ten-1, snf-1, egl-27, apa-2, ddr-1, nurf-1, frm-2, aat-3, daf-1, efn-2, F14B4.1, ceh-22, pha-4, ldb-1, gap-2, lrk-1,
daf-19, che-3, ptp-3, clec-78, F47G4.4, hbl-1, apl-1, dpy-23, unc-86, egl-46, ceh-44, lad-2, hmp-1, ccep-290, asd-2, vab-3, ceh-20, cwn-1, nab-1, mig-10, mab-20, nono-1, sfrp-1, zfh-2, tsp-21,
cdh-3, slo-1, vav-1, jmjd-3.1, alg-2, chd-3, dep-1, efn-4, unc-129, syg-2, ajm-1, unc-112, unc-53, spat-3, kpc-1, unc-84, ina-1, syg-1, Y67D8C.9, epi-1, pat-3, gldi-4, bug-1, plx-2, hlb-1,
col-99, col-76, daf-3, afd-1, sup-26, C56G2.4, tlp-1, lam-1, B0198.3, dsh-1, sor-1, jac-1, atgp-1, unc-3, cnt-2, magi-1, mel-11, lin-17, klc-2, sma-9, ftt-2, lin-66, nhr-25, ttx-1, marc-4,
epg-7, sdn-1, kal-1, ceh-48, lrch-1, unc-70, twk-11, gei-4, lin-59, lam-2, cwn-2, ceh-34, dgn-1, tln-1, smp-1, unc-33, snx-27, cfz-2, dpy-27, eya-1, unc-73, sax-3, zag-1, crb-1, tbx-2,
che-2, unc-115, ced-11, elks-1, sup-12, pha-2, let-526, pop-1, abl-1, slt-1, sma-1, elt-6, syd-2, C17H11.6, grdn-1, madd-2, mec-8, rrc-1, rgl-1, cls-3, mps-2, twf-2, myrf-2, rpm-1, nsy-4
